Organism: Mus musculus
Source: miEAA, miRTarBase mature

microRNAs (19):
mmu-miR-1195, mmu-miR-1199-5p, mmu-miR-125a-3p, mmu-miR-139-5p, mmu-miR-1946a, mmu-miR-1946b, mmu-miR-290a-5p, mmu-miR-292a-5p, mmu-miR-298-5p, mmu-miR-3079-5p, mmu-miR-3082-5p, mmu-miR-3089-5p, mmu-miR-5135, mmu-miR-546, mmu-miR-665-3p, mmu-miR-706, mmu-miR-709, mmu-miR-759, mmu-miR-804

microRNA set: Zfp830
